Organism: Homo sapiens
Source: Probes & Drugs

Targets (4):
- CASP3 (caspase 3): biochemical pActivity 6.45
- CASP6 (caspase 6): biochemical pActivity 7.39
- CASP8 (caspase 8): biochemical pActivity 8.52
- CASP1 (caspase 1): biochemical pActivity 8.22

Compound: PD088689
